Organism: Saccharomyces cerevisiae S288C
Source: Saccharomyces Genome Database phenotype annotations

Genes whose perturbation gives this phenotype (1):
- CHO1 (CDP-diacylglycerol-serine O-phosphatidyltransferase): null, classical genetics, transport of serine reduced up to 70% in both choline- and ethanolamine-grown cells PMID:6756476

Phenotype: nutrient uptake: decreased (serine)
Parent terms: is a nutrient uptake: decreased
